UNG
Homo sapiens, Harmonizome dataset Pathway Commons Protein-Protein Interactions

uracil-DNA glycosylase. This gene encodes one of several uracil-DNA glycosylases. One important function of uracil-DNA glycosylases is to prevent mutagenesis by eliminating uracil from DNA molecules by cleaving the N-glycosylic bond and initiating the base-excision repair (BER) pathway. Uracil bases occur from cytosine deamination or misincorporation of dUMP residues. Alternative promoter usage and splicing of this gene leads to two different isoforms: the mitochondrial UNG1 and the nuclear UNG2. The UNG2 term was used as a previous symbol for the CCNO gene (GeneID 10309), which has been confused with this gene, in the literature and some databases. [provided by RefSeq, Nov 2010] (NCBI Entrez Gene Database, 7374)

Link: http://www.ncbi.nlm.nih.gov/gene/7374
Set type: interacting protein
Association: protein-protein associations from low-throughput or high-throughput protein-protein interaction data
Measurement: association by data aggregation

Genes (89):
IRS4 PPM1D H2AC7 PCCB STXBP1 HSPA8 CDK1 SEZ6L2 H2AJ SMUG1 APP HSPA5 PPIA HSP90AA1 DNM1 WNK1 GEMIN7 ANKHD1 H2AC12 PCNA RILPL1 DYNC1LI1 COPS3 WNK3 COPS5
GPS1 ANKRD17 THOP1 TULP3 CAPN11 CRYAB MBP GFAP DCAF8 RPA2 H2AC4 COPS4 RPA3 PSME3 COPS8 UBE2E2 DDA1 DYNC1I2 CLTC CEP170 YWHAZ TUBB HSPB1 SPTAN1 MCCC2
DDB1 DYNC1H1 SPTBN1 NSF H2AC20 RPA1 SPIRE1 GEMIN4 DCAF1 SPTBN2 H2AC13 CDK2 GEMIN6 COPS2 H4C6 H2AC19 MAP3K5 COPS6 H2AC14 ACTB ANKRD13A WNK2 APBB1 NEFL SMN2
POLB COBLL1 ACACA UCHL1 PGAM1 GEMIN2 NRF1 UBC H2AC6 CUL4A DDX20 RBBP7 DDX3X H2AC25
